peptide deformylase activity
Xenopus tropicalis, Gene Ontology annotations

Catalysis of the reaction: formyl-L-methionyl peptide + H2O = formate + methionyl peptide.

Identifier: GO:0042586
Parent terms: is a hydrolase activity, acting on carbon-nitrogen (but not peptide) bonds, in linear amides
Aspect: molecular function
Evidence codes: IBA biological aspect of ancestor; IEA electronic annotation

Genes annotated directly (1):
- pdf (peptide deformylase, mitochondrial): enables, IEA; IBA
